# Bone marrow_CT2_naive B cell

Organism: Homo sapiens
Source: Harmonizome dataset HuBMAP ASCT+B Annotations
Set type: cell type
Association: gene-cell type associations from curated genetic association studies
Measurement: association by various assays and literature curation

Genes (8):
- CD19 (CD19 molecule)
- CD24 (CD24 molecule)
- CD40 (CD40 molecule)
- CR2 (complement C3d receptor 2)
- FCER2 (Fc epsilon receptor II)
- MS4A1 (membrane spanning 4-domains A1)
- PAX5 (paired box 5)
- SDC1 (syndecan 1)

Link: http://purl.obolibrary.org/obo/CL_0000788
